Organism: Homo sapiens
Source: miEAA, GO Annotations indirect mature

microRNAs (19):
hsa-miR-892c-5p hsa-miR-4711-3p hsa-miR-6510-5p hsa-miR-3134 hsa-miR-218-2-3p hsa-miR-506-5p hsa-miR-2392 hsa-miR-3919 hsa-miR-218-1-3p hsa-miR-335-5p hsa-miR-26b-5p hsa-miR-4690-5p hsa-miR-6077 hsa-miR-8069 hsa-miR-6165 hsa-miR-5690 hsa-miR-7-5p hsa-miR-4764-5p hsa-miR-4756-3p

microRNA set: cerebral cortex radially oriented cell migration (GO:0021799)
